Relations of Homo sapiens NOTCH2 in MSigDB transcription factor motif sets, through Pathway Commons

NOTCH2 has its expression controlled by CRX; LEF1; LHX3; MECOM; MYB; PAX3; PAX4; PBX1; PITX2; POU2F1; RUNX1; SREBF1; TEAD1; VSX1.